Febrile Urinary Tract Infection
Homo sapiens, Harmonizome dataset DisGeNET Gene-Disease Associations

Link: https://www.disgenet.org/browser/0/1/0/C3875265
Set type: disease
Association: gene-disease associations curated from genetic association studies
Measurement: genetic association by data aggregation from genome-wide association and other genetic association studies

Genes (8):
- ABO (ABO, alpha 1-3-N-acetylgalactosaminyltransferase and alpha 1-3-galactosyltransferase)
- ALKBH1 (alkB homolog 1, histone H2A dioxygenase)
- CHI3L1 (chitinase 3 like 1)
- CRP (C-reactive protein)
- ICAM1 (intercellular adhesion molecule 1)
- LCN2 (lipocalin 2)
- REN (renin)
- TLR4 (toll like receptor 4)
